# Schwann cells in Adrenal

Organism: Homo sapiens
Source: Enrichr library Descartes Cell Types and Tissue 2021
Set type: marker genes of a cell type
Resource: https://descartes.brotmanbaty.org/bbi/human-gene-expression-during-development/

Genes (131):
ZNF804B, SOX10, TRPM3, ERBB3, C2orf72, ART3, SCN7A, UGT8, RXRG, COL20A1, SOX8, LRRN1, ATP10B, CHL1, NGFR, DHH, AZGP1, TMEM132B, LPL, PPP2R2B, SLC35F1, PPP1R1C, MCAM, SV2B, PTX3,
INSC, CNTN2, SYNPR, COL28A1, PLP1, LRRTM1, LINC00511, TMEM176B, GPC1, DTX4, GRIN2B, GPR83, CHST9, GINS3, PMP2, HEY2, TEX29, HSPB2, MIA, LYPD1, SCRG1, COL18A1, ALDH1A1, FGFBP3, MYO16-AS1,
TCP11, PHF24, METRN, PRDM16, TTYH1, SLITRK2, NKAIN4, SLITRK6, CSMD1, GJC3, CCDC160, TRDN, S100B, GFRA1, XKR4, ATP1A2, WFDC2, GPR17, PMEPA1, PRDM16-DT, SYT10, MYOZ1, CHRNA6, H1-9P, TAC1,
MYOT, SHISA9, TSPAN11, KCNA2, SHC4, CNMD, LINC00645, OLFML2A, SEMA3G, SOX2, LGI2, HEPACAM, MMD2, LINC00466, WNT16, C10orf67, CRABP1, PLEKHB1, ADAM23, LINC00327, GAL3ST1, CHP2, LAMP5, FXYD1, OPRK1,
TMEM176A, MEGF10, AGRN, CNP, ARHGEF26-AS1, KCNJ10, ROPN1B, MIR9-2HG, CDH6, MPZ, ADAMTS8, BCAN, EXTL1, CDH19, HEY1, MATN4, STAC2, GRIK3, FOXD3, KCNS1, LGI4, GPM6B, CLDN14, CRISPLD1, DLX1,
PRIMA1, NRXN1, ALOX15, SERPINA3, URAHP, PTPRZ1
